Organism: Mus musculus
Source: miEAA, miRTarBase mature

microRNAs (4):
- mmu-miR-1199-5p
- mmu-miR-194-5p
- mmu-miR-1942
- mmu-miR-340-5p

microRNA set: Arl6ip6
